# increased salivary gland mucosal cell number

Organism: Mus musculus
Source: Mouse Genome Informatics, Mammalian Phenotype annotations of single-gene genotypes

greater than normal number of cells that form mucus in the salivary glands

Genes whose perturbation gives this phenotype (1):
- Nkx3-1 (NK3 homeobox 1): Nkx3-1<tm1Siz>/Nkx3-1<tm1Siz> PMID:11002344

Identifier: MP:0000617
Synonyms: increased number of salivary gland mucosal cells
Parent terms: is a abnormal salivary gland morphology
